Gene list: intrinsic component of membrane
Species: Homo sapiens
Database: Harmonizome dataset COMPARTMENTS Text-mining Protein Localization Evidence Scores
Description: The component of a membrane consisting of the gene products having some covalently attached portion, for example part of a peptide sequence or some other covalently attached group such as a GPI anchor, which spans or is embedded in one or both leaflets of the membrane. (Gene Ontology, GO_0031224)
Set type: cellular component
Association: protein-cellular component associations from automated text-mining of biomedical literature
Measurement: association by text-mining

Genes (1641):
CD59, CFTR, BMPR2, FN1, DECR1, PIGA, KCNJ11, SEBOX, CD55, BMP4, ABCC8, BMPR1A, NOX1, ITGA4, BMP2, PPIF, NOX4, C5AR1, NUP153, ITGA2, NOG, NUP98, BMPR1B, CYBA, BMP7,
NUP214, RANBP2, VCAM1, MADCAM1, ITGA5, TGFB1, NOX5, ITGA6, KCNJ8, AKT1, NUP107, CD4, NUP62, GPLD1, TPR, NUTF2, RGPD3, INS, RAN, PRNP, CD46, SMAD5, BMP6, CFP, CYBB,
PRF1, CLCN3, TRAC, RAC1, RAC3, NOX3, CLCA1, CDSN, CATSPER1, CR1, SPP1, NUP133, XPO1, ICAM1, SELL, RAE1, BAX, ACVR1, RANGAP1, SMAD4, CD44, CLCA2, NUP88, DUOX1, CD52,
CASP3, NXF1, ALPG, ALPP, ALPL, CLCA4, LAMB2, NUP93, GLE1, RANBP1, TNF, HLA-B, C9, NUP155, SRC, NPC1, ID1, ITGAV, GPAA1, SMAD9, CLCNKB, RAC2, ITGA3, SELP, AHCTF1,
KCNJ12, NOXO1, CHRD, TGFBR1, SMAD6, ITGAM, SELE, NOXA1, LCK, DUOX2, IL6, TREX2, NCF1, ABCC9, ANO1, C3, ACVR2A, RAG2, TLR4, GDF9, CD47, C6, NCF2, ITGB3, ITGAE,
INSR, OGT, CFH, AFG3L2, ITGB1, KNG1, SOD2, THY1, DNAH8, CD151, MMP9, NUP35, NCF1C, BMP15, ITGA2B, MMP2, ID3, NUP85, IL2, C5, AAAS, PIGT, TAPBP, ALB, THBS1,
PGAP2, CD3G, GDF5, NPC2, LGI1, NUP50, NOS3, PLAU, SEH1L, IL1B, SMAD2, NOTCH1, NUP160, ITGAL, ACVRL1, C8B, C7, ADORA1, JUN, C4A, GSK3B, P2RY2, MGAM, SLC12A1, CLCN2,
BCL2L1, PXN, KCNQ1, FGF2, BMP5, CASP9, FST, GABBR1, TGFBR2, PIGL, LY96, LBR, CATSPER2, C2, VWF, NUP50P1, CAT, VEGFA, TP53, NXT1, GPC3, SMAD7, CXCL8, ITGB4, TNC,
IL6R, CD9, MDGA1, ITGA1, DDX47, NUP205, SI, SH2D3A, C1R, AIFM1, RAG1, CXCL12, PIGV, CALM3, CALM2, CALM1, DPEP1, IGF1, MPO, VDAC1, CDH1, LCP2, SMAD3, CD3D, BST2,
VCL, CD34, BMP3, CWH43, STAT3, BEST1, ACVR1B, SELPLG, KCNJ1, GUCY2C, PGAP1, XPNPEP2, SEC13, ITGB2, PTCRA, NPR1, ACVR2B, CTDNEP1, GDF2, PTK2, LEMD3, RUNX2, NUP37, HK2, SYK,
GRIA1, CD79A, CFHR2, IL2RA, COL17A1, XPNPEP3, CFB, CD58, C1S, KCNMA1, EDN1, SUMO1, CNTNAP2, DUOXA2, IPO7, CLU, NOTCH3, CD36, MAPK3, CFHR1, RAPGEF1, PTPN11, TCF3, TNPO3, SLC12A3,
ART4, FYN, CSF2, TSPO, KPNA2, CD48, DPEP3, MSX2, DPEP2, BMP1, PTPN3, SERPINC1, CATSPER4, TLR2, NUP54, NOTCH4, CDH13, SPG7, LGALS3, RGPD1, GCNT1, CRP, ACE, CDC42, DUOXA1,
PPBP, BSND, COL7A1, ZNF354B, PTGS2, ACHE, PLA2G1B, CATSPER3, GRIA4, CALR, MGAT5, DPM1, GCNT4, GPC1, IBSP, MDGA2, SERPINE1, PARP1, HJV, PLG, NCAM1, CANX, MYD88, NUP188, APOE,
ANO2, LAMA2, CFI, SDC1, SLC6A7, ICAM2, SHH, ANXA5, ID2, CCL2, ART3, C8A, IL1R1, BEST4, TMC6, BGLAP, TNPO1, NUP210, NCF4, PIGO, BCL2, SMURF1, CASP8, GCNT2, KCNE1,
SMAD1, KPNB1, PIGN, PDGFB, SLC12A7, RGPD5, RGPD6, KCNN4, CD247, ILK, MMP1, MMP14, PIGM, SCARB2, INSIG1, MSX1, PTEN, IL4, HSPA4, XPOT, EGFR, NDC1, CD81, LTF, ELANE,
DNTT, ZMYND11, ICAM4, NPAS4, HRAS, TCF12, BEST2, EMD, NT5E, IL7R, CAV1, NTSR1, PIGB, PKD1, SCARB1, PIGH, IL3, F3, PGAP3, INSIG2, KDR, COL6A1, IL1RAP, KCNJ2, PLAUR,
DIABLO, CD24, HNRNPC, ANPEP, IL2RG, MAPK14, LYPD3, CLCN1, LYVE1, NES, GPC5, FOS, PIGZ, ISYNA1, CCL25, NMD3, HOXA10, TSPAN1, LY6E, MERTK, GALNT8, GP6, JAK3, HAMP, BNIP3,
PTPN12, NPNT, SERPING1, STAT1, ENPP6, GPC6, ERBB2, ITGB6, PTCH1, TIMP1, NEO1, C3AR1, IL13, ANO6, FCN2, TNS1, MELTF, ADAM2, ITGB7, PTPRD, GSTA3, UNC80, TFPI, VAV1, TGFB2,
GSTA4, GSTA2, NFKBIA, CD63, GSTA1, F2, MEP1A, HK1, MET, ITGA7, CSN3, TK1, MBL2, MGAT4C, ZFYVE16, MMP13, SOX9, HNRNPDL, MNX1, ICAM3, CLCN5, TGFB3, UMOD, NID1, MR1,
CLEC19A, IL1A, FCF1, DLX5, KLF11, ENG, PIGG, ANO10, OGFR, TRAF6, DDX19B, CCN2, GCG, HLA-A, KCNA5, PTPA, TOX4, MTOR, ACAN, ZHX2, KPNA3, GLUD1, ABCB1, PIGP, JAK2,
SDC4, LYNX1, TAB1, BEST3, IRAK4, CA2, ENY2, NUP43, NPAP1, IRAK1, COL18A1, OR10A4, KPNA1, FGF1, TXN, HOXD3, DMD, AMHR2, CTH, RRAS, ITGA11, IHH, ADPRH, GLB1, LSAMP,
B2M, CA4, TIMP2, KCP, CD69, SON, CDKN1A, CEACAM6, CHRNA4, LEP, CCND1, DLL1, RGCC, PPIG, RAP1A, PLB1, SLC12A6, THBD, CDC42SE1, ANO9, IRS1, EDNRA, SLC26A9, PXDN, ADCY2,
RAPGEF3, ITGB8, ESR1, PHYH, IL7, SLC25A6, GPX1, TF, FLVCR2, NHERF1, CLCN6, BCHE, MPPE1, TAC1, CD40, DDX10, CD2, REEP5, MAPK8, HTR3A, RNASEH2A, HOXD9, COL4A3, MGAT3, CRK,
NEGR1, HSP90AA1, PRKG1, SPART, NODAL, SEMA7A, ACTB, FOLR3, HNRNPA1, LGALS1, IVL, RASGRP1, LAMA4, NIPA1, PPARG, BCL2L11, CALCA, ITGA9, RAB40AL, RPSA, MMP3, NPPA, SENP1, CD5, IL13RA1,
THBS2, PIGK, VAV3, LDLR, BICD2, LAMA3, CREG1, FCN3, LRPAP1, FGF8, CYP2J2, HADH, SP7, GCK, FSTL1, FOLR2, IGFBP1, ACTG1, AVP, MMP25, IL18, PLCG2, PCNA, IGHV3-30, ADAM9,
LMNA, YME1L1, RTN4R, GAS1, KCNU1, NRK, FXYD1, ART1, BHLHE22, ELAPOR2, TAP2, CPM, REN, FUT7, PLCG1, AGPS, TFRC, OSM, MASP2, C1QB, FLT3, IL18RAP, HOXA9, RPS6KB1, LRRC38,
JAK1, GREM1, CFHR5, SLC25A4, XIAP, IL18BP, BMP8B, VIP, SLC8A1, CEACAM1, NAB2, HECA, BMPER, AMFR, SOST, NALCN, CNTN2, CLNS1A, CR2, FLT1, MSMB, ITPR3, DAG1, GP2, TRPM3,
MFGE8, HBA1, NISCH, FOXP3, HEY1, CXCR3, MASP1, TALDO1, NFAT5, HBA2, PARL, PIGC, GRB2, LMNB1, RBMS2, SPIB, PSMC6, ADAM15, C5AR2, CFHR3, LYZ, FCGR1A, GPX5, CSF1R, RANBP3,
IGBP1, HTR2C, ESAM, PAK1, SP8, CEACAM4, XPNPEP1, GOLPH3, GLI1, PDE5A, LRP2, GPX4, CLPS, ACVR1C, ITPR1, GLDN, NR3C1, PTHLH, CAMK2G, CD38, RAB25, ATP5PO, CD40LG, POMZP3, OMA1,
IL5, NGF, MVP, BCL11B, CRYGD, ZBTB2, IRAK2, CD82, HGF, ARF3, ABL1, CEACAM8, ATP12A, IRS2, IFNA1, ATP4A, TTYH3, EGR3, CDK4, PSCA, HACD1, KCNC1, CLCNKA, ACP3, HMGCR,
FASLG, SPATA21, LFNG, ARHGAP35, IPO11, HSPA9, HLA-E, IFNLR1, RB1, GDF10, TRPM5, NDST3, POM121L7P, MAPK1, AGFG1, FKBP1A, P4HB, FTL, HSPA8, CBL, FTH1, PKD2, XPO5, ALYREF, HPX,
MFN2, NPB, NOTUM, MIA, SLC9A1, SUN1, CD68, ERLIN2, HADHA, TGFBI, KPNA7, PKM, SAR1A, GAD2, ALK, SOCS3, IFNL3, CD3E, GJA1, PKD1P6, TPT1, NTM, CIB1, SGK1, IL10,
CDH2, SDC2, TAL1, RUNX3, ENSA, FMOD, MME, ART5, P2RX7, RAP2B, SLC26A3, PSMA7, HLA-C, PKN1, LMBRD1, SP100, SPARC, HIF1A, NTS, TICAM2, DCN, CXCR4, SLC9C1, PTK2B, CSN1S1,
MIR3187, SEC61A1, NDUFAF3, GOLIM4, GOLGA5, RHBDL1, NDUFAF4, NDUFAF6, NDUFAF5, IMMT, NDUFAF2, KLRC1, OPA1, LAP3, BACE1, SCAP, VCP, STOML2, KLRC2, KLRD1, BCAP31, ABCB6, TMUB1, GET1, RHO,
CA12, NDUFA9, COX10, DNAJC12, ICMT, CLP1, ABCB9, NDUFS2, SYVN1, TPM3, TSHR, HEPH, CA9, ORM2, ARL6IP1, CA6, SIRPA, BSG, ERVW-1, TAPBPL, CLN6, CD74, NDUFS3, ADAM17, DLK1,
ST14, ADAM12, RBM10, CKAP4, TSPAN16, TRAM1, PSEN1, LHFPL5, FURIN, SNRPA1, TYROBP, SCD, GET3, KITLG, GYPA, SELENOS, STOM, MICA, RNF139, LCMT1, TIMM23, MUC1, TNFSF13B, CLN3, FGFR3,
MUC4, ERN1, ADAM10, TMPRSS4, ORMDL2, NCSTN, TMPRSS6, SMO, CERT1, APH1A, RET, PDIA3, ERBB4, TMPRSS2, CORIN, ERBB3, EIF3A, PBX2, EPOR, HPN, REXO1L1P, HTRA2, TARP, OCLN, PRSS8,
LHCGR, GHR, CA14, PITPNM1, PSENEN, CSF2RA, HM13, CD53, APP, REEP1, LAT, FSHR, SCTR, THPO, PCDH8, PTS, ADRB2, CA5A, TNFRSF1A, CD79B, KL, FGFR1, PROM1, TMC1, CA5B,
SPINT1, HYOU1, FGFR2, ABCC1, PLN, PDPN, GDPD5, PROCR, CXCL16, CA8, CCR5, AQP1, HLA-DPB1, TREH, LAT2, CA7, OSBP, TMEFF2, TJP1, TNFRSF1B, TMPRSS3, NRP1, ANK1, PIGR, DDR1,
ANGPT1, HBEGF, SCN4A, TNFRSF13C, RPN1, CA13, CD37, NGFR, SLC2A1, HGFAC, IFITM1, RAMP1, NHS, GNRHR, KLRC3, LYN, ATP11A, CXADR, KIT, SCN3A, KCNA2, SLC4A1, SCN8A, KCNE2, NRG1,
ADGRE5, ABCG2, ATF6, CDCP1, SLC6A4, MC4R, GYPE, ADCY10, NPTN, CRIM1, PAG1, P2RX2, EFNB1, CA3, CALCRL, RCE1, KCNE3, PRLR, SEMA4D, FGFR4, HSF4, GYPC, PTPRA, CAMLG, IL15,
SCN5A, IFITM3, ASIC1, CLEC2B, PSEN2, IGF1R, DNAJB9, KLRK1, JUP, TYRO3, CXCR6, GNA11, PURB, RYR1, BCR, GNA15, OPRM1, ORMDL1, TNFSF10, FCER1G, CA1, PTPRZ1, EIF2AK3, ATP7A, CD19,
FCGR2B, FXYD3, SDC3, P2RX4, KCNH2, CMTM5, MPL, SEMA6A, LRIG1, EPB41, TMC2, PTH, STX1A, ZFYVE1, EFNB2, PTAFR, PRIMA1, CCL3, MUC16, CLDN1, PLXNB1, CLPTM1L, IRF1, PMP22, FGF23,
CHRNB2, DSCAM, LRRTM2, BACE2, KLRA1P, TSPAN8, CLDN7, DPP4, SLC11A2, IFITM5, IFNAR2, PTPRF, JAG1, NOTCH2, ABCC3, SLC11A1, ID4, CLEC10A, MSN, LAPTM4B, ABCB4, CXCR2, FXYD4, RAMP2, LRP6,
NPR3, SLC26A2, DSG1, TRHR, FOLH1, NOTCH2NLA, EZR, FZD1, CXCL9, TNFRSF13B, OCSTAMP, NRP2, SLC6A1, CLEC3A, SLC37A1, STAT6, COL13A1, CALCR, LPAR3, ATRN, CSK, DPAGT1, PTPRB, KLB, RDX,
NRTN, SLC3A2, DKK1, KCNJ3, WFS1, DPP6, ROS1, CD276, LRRTM3, ATL1, GAS6, ADGRE2, RBPJ, CLDN4, ACKR1, KREMEN1, ABCC6, SLC3A1, DSG3, STEAP1, CTLA4, PTPRJ, CTNNB1, CX3CL1, SLC26A5,
GPER1, TMPRSS11E, NLGN1, ADRA1B, STT3A, PTPRS, ANO3, SLC26A6, PLXNA2, PTPRN, EMB, RHAG, FLRT3, TMPRSS13, SORL1, TACR2, PSPN, PTPN1, P2RX1, CD72, AVPR2, SLC24A1, CX3CR1, PCDH11Y, RYK,
ROBO1, MC1R, ADAM8, TMPRSS15, MC2R, SERPINH1, TBCE, CHRNA2, CREB3L3, CD27, PCDH11X, LRP5, POMC, NPPC, GJC1, FZD2, KCNE5, FCGR2A, RAMP3, F11R, GJB2, GDNF, CNR1, TEK, IFNAR1,
LAMP1, PYCARD, FCGR3A, AGER, GNRH1, CLDN5, RHD, AXL, ZNRF3, SLC29A1, SLC16A2, EPCAM, CSF3R, PCTP, M6PR, RHCE, CD33, TRPV1, IGF2, MUC13, POPDC1, PAM, FLAD1, STIM1, SEMA4C,
SLC4A3, TENM1, NPHS1, KRAS, DAD1, NYX, GP9, CEMIP2, SEC23B, SFTPC, TM4SF5, CCKBR, TMX1, PDGFRB, ASIC2, LEPR, PTPRM, LINGO1, CD300LF, PTPRCAP, L1CAM, CSF1, SLC19A1, LMAN1, LRRN1,
SEMA3A, CD7, KIR2DS4, CHRM3, TMPRSS11D, GRM1, GPNMB, LRRTM1, CLN8, CDH5, TNFSF13, ADAM28, GJB1, IGF2R, DRD2, CD22, XBP1, CRB1, GRIA2, TPP2, TMEFF1, PMEPA1, TLR9, CLEC5A, UPK1B,
EDA, SORT1, CCR2, KCNQ2, PRKN, MRAP, TACR1, TLR3, MUC12, INSL3, TREM1, CNIH2, MUSK, ANO4, NSF, CCKAR, MBTPS1, PRL, SLC46A1, PLXNA4, TMPRSS9, KCNA1, SIGLEC14, LPAR2, LIFR,
ATP7B, TAP1, AQP2, CD70, SLC26A4, VKORC1, KREMEN2, SRPRA, ORAI1, SLITRK6, SLC31A1, CD80, ATP2A1, GLRA1, SPPL2A, PLXNA1, ANO5, ADGRE3, CXCR1, TLR1, UPK3A, AQP3, FCRL1, AQP4, PLP1,
CCR1, LRIG3, ITM2B, DNER, TENM4, ADM, APLP2, SLCO2A1, PLXDC1, CLDN3, OXTR, RGS9BP, TSPAN7, GPHRB, GPHRA, CREB3L4, MOG, EPHB4, TJP2, RER1, PDYN, SLCO1B1, PTPN6, RBMS1, AREG,
DYSF, CLTRN, SST, KCNT1, PTPRK, SEC63, CHRNA1, FADD, KCNV1, TRH, KCNA4, TRDN, ACE2, NMBR, FCGR3B, SLN, EDNRB, HCN2, TRPA1, STEAP4, TNFSF8, STEAP3, PTK7, PTPRH, CLEC1B,
PTPRC, ATP6AP2, MUC17, CLRN1, CD209, FCRL3, OMG, CCK, ADAM22, SEMA6B, SLC40A1, RXFP2, MPZ, ABCA9, DNM2, SLC13A1, DGKQ, NECTIN1, DSC3, TLR7, HCN1, RHCG, SIGLEC7, TRPM8, SCNN1A,
FLNA, TMED10, VIPR1, CPSF3, PTGIR, LRIG2, MARVELD2, COLQ, KCNE4, ABCG4, CACNA1S, NNT, PHB1, ST6GALNAC3, MRC1, CKLF, NRXN1, DSG2, MEGF10, SLC34A1, SEMA5A, CSPG5, NRG2, PTPRU, MAG,
TRPV5, LPAR1, DSP, FPR1, DCSTAMP, LTK, KLRB1, ZP2, TJP3, SPTB, PDLIM7, LILRA6, LAPTM5, MAN1B1, TNFRSF12A, B4GALT6, UNC5A, OPRL1, SCNN1G, FPR2, CLIC1, ADGRB2, SLC13A2, CRHR1, HAS1,
FRRS1, GRP, GPR34, H6PD, TFF3, SPN, SLC4A2, KLRC4, FXYD2, NTN1, DMRTA1, ANKH, TRPV4, VEZT, RHBG, PALS1, SYT1, SLC25A17, F2R, B4GALNT1, NTRK1, KCNB1, HCN4, LPO, TMPRSS5,
NUMB, CYB5A, KIR3DL2, P2RX3, SIGLEC8, MGAT1, VANGL2, PROS2P, BTC, WARS1, RIC3, GCGR, CD86, TRPV3, SLC19A2, SLC16A7, C1QBP, LAG3, FZD4, SEMA6D, MUC2, ZP3, ENPP1, TACR3, MICB,
TMBIM6, PRSS36, TYR, GHRL, CNMD, SLC6A2, TM4SF1, ADGRE1, CHST8, CSMD1, CD300E, PLXND1, RXFP1, EPHB2, ADRB1, CD93, CLPTM1, IL4R, ZFYVE9, FLRT2, MEGF11, SLC1A5, SSPN, SLC10A2, PODXL,
FGF19, ADAM23, CRB2, CASR, CARS1, NPR2, TM9SF3, EPHA1, TYK2, GJA4, NPTXR, NRCAM, AOC3, NRG4, A4GALT, KIRREL1, PTPRG, TFR2, G6PC1, SLC4A4, LTA, MAVS, SLC25A3, UNC5B, CRYZ,
TGOLN2, NPS, CSPG4, CREB3L2, ACOT7, SLC39A4, MST1, GNAQ, RAET1G, TPSG1, MBP, TRAF3, ENPP2, GRINA, COG1, ADAM11, SLAMF1, LAPTM4A, WNK1, ITM2C, BDNF, UPK1A, MIP, PCSK6, CREB1,
VAPA, FCER1A, LGR4, NDUFA1, PTN, PEAR1, ABCA6, RTN4, CSMD3, TPTE2, LTB4R, CLEC4A, RNF43, SLC35A1, MSH6, ENPP3, EREG, CASP7, DGKA, GNLY, KIR2DL2, GPR61, TMEM98, WNT3A, SLC1A3,
ADRA2A, TMPRSS7, BANF1, DCC, ABCA1, ALCAM, PLXNC1, TPTE, HMGA1, CTNND1, CD84, CLDN16, SLC5A5, TAS2R1, ADRA1A, LRRC8A, HFE, PIEZO2, AIG1, SLCO2B1, CD99, EMP1, CD8B, GLP1R, CTU2,
PGRMC1, WNT2, BAMBI, CLEC4M, CASQ2, AQP10, TBXA2R, SLC67A1, ZMPSTE24, ADORA2A, UPK2, CGN, ABCA4, SLC16A3, KCNQ3, COL25A1
